glucocorticoid biosynthetic process
Sus scrofa, Gene Ontology annotations

The chemical reactions and pathways resulting in the formation of glucocorticoids, hormonal C21 corticosteroids synthesized from cholesterol.

Identifier: GO:0006704
Synonyms: glucocorticoid anabolism; glucocorticoid biosynthesis; glucocorticoid formation; glucocorticoid synthesis
Parent terms: is a glucocorticoid metabolic process; is a steroid hormone biosynthetic process
Child terms with annotated genes: cortisol biosynthetic process (2)
Aspect: biological process
Evidence codes: IBA biological aspect of ancestor; IEA electronic annotation; ISS sequence or structural similarity

Genes annotated directly (5):
- CYP11A1 (cytochrome P450 family 11 subfamily A member 1): involved in, IBA
- CYP11B1: involved in, IBA; IEA
- CYP17A1 (cytochrome P450 family 17 subfamily A member 1): involved in, IEA
- CYP21A1 (cytochrome P450 family 21 subfamily A member 1): involved in, IBA
- STAR (steroidogenic acute regulatory protein): involved in, ISS

Further genes annotated to more specific terms (1):
CACNA1H
